positive regulation of branching involved in lung morphogenesis (GO:0061047)
Homo sapiens, miEAA, GO Annotations indirect mature

microRNAs (1):
- hsa-let-7i-5p
